protein import into nucleus
Arabidopsis thaliana, Gene Ontology annotations

The directed movement of a protein from the cytoplasm to the nucleus.

Identifier: GO:0006606
Synonyms: establishment of protein localization to nucleus; protein import into cell nucleus; protein nucleus import; protein transport from cytoplasm to nucleus
Parent terms: is a intracellular protein transport; is a protein localization to nucleus; is a import into nucleus; is a establishment of protein localization to organelle
Child terms with annotated genes: NLS-bearing protein import into nucleus (12)
Aspect: biological process
Evidence codes: IBA biological aspect of ancestor; IDA direct assay; IEA electronic annotation; IMP mutant phenotype; TAS traceable author statement

Genes annotated directly (15):
- SAD2 (ARM repeat superfamily protein): acts upstream of or within, IDA PMID:17993626 | involved in, IBA
- NTF2B (nuclear transport factor 2B): involved in, IDA PMID:16428596; IEA
- RANBP1 (RAN binding protein 1): acts upstream of or within, TAS PMID:9025305
- RAN2 (RAS-related GTP-binding nuclear protein 2): acts upstream of or within, TAS PMID:9025305 | involved in, IBA
- AT5G53480 (ARM repeat superfamily protein): acts upstream of or within, IDA PMID:23582042 | involved in, IEA; IBA
- emb2734 (ARM repeat superfamily protein): acts upstream of or within, IMP PMID:28348234 | involved in, IEA
- TRN1: involved in, IEA; IBA
- RAN3 (RAN GTPase 3): acts upstream of or within, TAS PMID:9025305 | involved in, IBA
- NTF2A (nuclear transport factor 2A): acts upstream of or within, IMP PMID:16428596 | involved in, IDA PMID:16428596; IEA
- AT3G08943 (ARM repeat superfamily protein): involved in, IEA; IBA
- AT1G12930 (ARM repeat superfamily protein): involved in, IBA; IEA
- IMPA-1 (importin alpha isoform 1): involved in, IDA PMID:10428841; IEA
- RAN-1 (RAS-related nuclear protein-1): acts upstream of or within, TAS PMID:9025305 | involved in, IBA
- RANGAP1 (RAN GTPase activating protein 1): acts upstream of or within, TAS PMID:12061901
- MOS14 (ARM repeat superfamily protein): acts upstream of or within, IMP PMID:21738492 | involved in, IBA; IEA

Genes annotated directly: involved in, IEA (13):
AT2G16960, AT3G08947, AT4G27640, IMPA-2, IMPA-4, IMPA-5, IMPA-6, IMPA-7, IMPA-8, IMPA-9, MOS6, NTL, NUA

Genes annotated directly: involved in, IBA (21):
- AT2G05120 (Nucleoporin, Nup133/Nup155-like protein)
- AT3G59020 (ARM repeat superfamily protein)
- AT3G57350 (Nucleoporin interacting component (Nup93/Nic96-like) family protein)
- MOS7 (nuclear pore complex protein-like protein)
- AT3G14120 (nuclear pore complex protein)
- SAR1
- AT1G10390 (Nucleoporin autopeptidase)
- AT1G59660 (Nucleoporin autopeptidase)
- AT1G26170 (ARM repeat superfamily protein)
- AT1G66080 (hikeshi-like protein)
- AT1G63540 (hydroxyproline-rich glycoprotein family protein)
- RAN4 (ras-related nuclear protein 4)
- AT4G12760 (RPA-interacting protein A)
- AT4G38760 (nucleoporin (DUF3414))
- EMB2766 (structural constituent of nuclear pore)
- AT4G32910 (nuclear pore complex Nup85-like protein)
- AT3G01340 (Transducin/WD40 repeat-like superfamily protein)
- AT3G08960 (ARM repeat superfamily protein)
- AT2G30050 (transducin family protein / WD-40 repeat family protein)
- NUP155 (nucleoporin 155)
- AT2G41620 (Nucleoporin interacting component (Nup93/Nic96-like) family protein)

Further genes annotated to more specific terms (3):
AT3G16310, AT1G24310, AT5G49305
